GO term: N-acetyltransferase activity
Species: Escherichia coli K-12
Database: Gene Ontology annotations
Description: Catalysis of the transfer of an acetyl group to a nitrogen atom on the acceptor molecule.
Identifier: GO:0008080
Parent terms: is a acetyltransferase activity
Child terms with annotated genes: arylamine N-acetyltransferase activity (1); diamine N-acetyltransferase activity (1); glucosamine-1-phosphate N-acetyltransferase activity (2); protein N-acetyltransferase activity (7); tRNA cytidine N4-acetyltransferase activity (1); mRNA cytidine N-acetyltransferase activity (1); 18S rRNA cytidine N-acetyltransferase activity (1)
Aspect: molecular function
Evidence codes: IBA biological aspect of ancestor; IDA direct assay; IEA electronic annotation; IMP mutant phenotype; ISO sequence orthology

Genes annotated directly (11):
- elaA (putative acetyltransferase ElaA): enables, IBA
- phnO (aminoalkylphosphonate N-acetyltransferase): enables, IDA PMID:23056305; IBA
- rffC (dTDP-4-amino-4,6-dideoxy-D-galactose acyltransferase): enables, IEA; IBA
- rimI (protein N-acetyltransferase RimI): enables, IMP PMID:6991870; IEA
- rimJ (ribosomal-protein-S5-alanine N-acetyltransferase): enables, IMP PMID:385889
- rimL (ribosomal-protein-L12-serine N-acetyltransferase): enables, IDA PMID:17445774
- tmcA (tRNA(Met) cytidine acetyltransferase): enables, IEA
- yedL (putative acetyltransferase YedL): enables, IBA
- yhhY (N-acetyltransferase YhhY): enables, IDA PMID:25002546
- yjgM (putative N-acetyltransferase YjgM): enables, IEA; IBA; ISO PMID:30538683
- ypeA (putative acetyltransferase YpeA): enables, IBA

Further genes annotated to more specific terms (7):
glmU, nhoA, patZ, speG, ydcK, yiaC, yjaB
